# lymphangiogenesis

Organism: Homo sapiens
Source: Harmonizome dataset GeneRIF Biological Term Annotations
Set type: biological term
Association: gene-biological term associations from literature-supported statements describing functions of genes
Measurement: association by literature curation

Lymph vessel formation when new vessels emerge from the proliferation of pre-existing vessels. (Gene Ontology, GO_0001946)

Genes (91):
ELAVL1, VEGFA, CDKN2A, HIF1A, PROX1, CXCL12, NRP2, FGF2, CEBPD, IL1A, F2RL1, POSTN, MTA1, ITGB1, NES, TYMP, ERBB2, TWIST1, ITGA5, NKX3-1, PGF, IGF1, ITGA4, MMP2, CCL19,
IRS1, NFATC1, ITGA9, ITGA1, CCR7, S1PR1, PTGER1, GHR, LMO2, TBL1XR1, CXCR4, TIAM1, CEACAM1, IL24, NGF, IL6, FN1, EMILIN1, NFKB1, CDH1, ACVRL1, LPAR3, VEGFD, TBK1, VEGFB,
CD9, CD44, IL1B, SEMA4D, MCAM, NOTCH1, HMGB1, PDPN, PLA2G10, NTRK2, VEGFC, FLT1, PTGS2, GH1, PAPSS1, NR2F2, CSF2, LPAR1, MMP9, HGF, LTBR, LYVE1, ADAMTS1, TGFB1, BCL2,
MAPK14, CCBE1, ITGA2, MIR1236, KDR, GATA2, ADM, PDGFB, TNFRSF6B, FLT4, ID2, PLA2G2A, SERPINE1, NRP1, SIX1, NOS2
